Organism: Drosophila melanogaster
Source: TargetScan Fly 7.2
Method: predicted from conserved seed matches in 3' UTRs; 8mer sites are usually the strongest, then 7mer-m8 and 7mer-A1

Predicted targets whose best site is 7mer-a1 (107):
2mit, Act42A, Act5C, AdamTS-B, Afti, AMPdeam, AP-1-2beta, AP-1mu, AP-1sigma, Apt1, Atx2, bark, bif, CASK, CG11089, CG11583, CG11617, CG12035, CG12384, CG13428, CG13531, CG14441, CG14971, CG15073, CG16995,
CG17271, CG17290, CG17985, CG18213, CG18870, CG1888, CG2540, CG30389, CG31342, CG32264, CG3257, CG3402, CG34126, CG3662, CG43739, CG45099, CG4570, CG4610, CG46310, CG4882, CG4911, CG5021, CG7888, CG8155, CG8841,
ClC-a, cno, DnaJ-1, dtn, eas, Ebp, ergic53, Fs(2)Ket, Fsn, fwe, Ggamma30A, Golgin104, hang, Hibch, Hmu, Hsepi, Keap1, l(2)gd1, lap, mrt, Mrtf, nbs, nmo, Ocrl, Orct,
para, pasha, pdm3, Pgant1, PK2-R2, Rab4, Rab9, RasGAP1, repo, RhoU, rno, scny, Scr, Sec61beta, sens-2, sky, SLO2, Smyd4-4, SoxN, Tollo, Tsp96F, tws, Uggt, Vha55, VhaSFD,
Vps53, Vti1a, Wdr81, wkd, yrt, zfh1, ZnT86D

Predicted targets whose best site is 7mer-m8 (80):
Agpat1 apt asl aux Awh beat-IIIc Cerk CG10845 CG11200 CG11436 CG13300 CG13323 CG13631 CG14506 CG14535 CG17019 CG1951 CG30183 CG31323 CG32152 CG33111 CG34313 CG4332 CG46244 CG46307
CG6583 CG6686 CG7139 CG7536 CG8814 CG8944 CG9132 CG9663 Chd64 ck cmb CrebA D dikar Dll Evi5 FASN1 Frl fus IFT52 iPLA2-VIA jigr1 Lar LRR maf-S
magu Mmp1 NKAIN p24-2 pre-mod(mdg4)-T Prx4 RalGPS Reps RhoGAP68F scrt Sf3b3 sinu Slh sli sna spas Spn27A Stat92E T48 tub unc-13 upd1 upd3 uzip Vha26
Vha44 Vha68-2 VhaAC39-1 Vps24 Vps50

Predicted targets whose best site is 8mer (92):
- aqz (aaquetzalli)
- Atf3 (Activating transcription factor 3)
- Atg13 (Autophagy-related 13)
- bab1 (bric a brac 1)
- bowl (brother of odd with entrails limited)
- CG10098 (uncharacterized protein)
- CG10301 (uncharacterized protein)
- CG10508 (uncharacterized protein)
- CG11396 (uncharacterized protein)
- CG11426 (uncharacterized protein)
- CG12948 (uncharacterized protein)
- CG13116 (uncharacterized protein)
- CG13760 (uncharacterized protein)
- CG14823 (uncharacterized protein)
- CG15221 (uncharacterized protein)
- CG17065 (uncharacterized protein)
- CG17272 (uncharacterized protein)
- CG17598 (uncharacterized protein)
- CG18265 (uncharacterized protein)
- CG18542 (uncharacterized protein)
- CG2865 (uncharacterized protein)
- CG31221 (uncharacterized protein)
- CG32369 (uncharacterized protein)
- CG32939 (uncharacterized protein)
- CG42245 (uncharacterized protein)
- CG42674 (uncharacterized protein)
- CG42779 (uncharacterized protein)
- CG4297 (uncharacterized protein)
- CG43901 (uncharacterized protein)
- CG46320 (uncharacterized protein)
- CG4928 (uncharacterized protein)
- CG5065 (uncharacterized protein)
- CG5854 (uncharacterized protein)
- CG7220 (uncharacterized protein)
- CG7785 (uncharacterized protein)
- CG8188 (uncharacterized protein)
- chn (charlatan)
- Cks85A (Cyclin-dependent kinase subunit 85A)
- Con (Connectin)
- crok (crooked)
- Dgk (Diacyl glycerol kinase)
- Dic1 (Dicarboxylate carrier 1)
- Dop1R1 (Dopamine 1-like receptor 1)
- eag (ether a go-go)
- Eip93F (Ecdysone-induced protein 93F)
- form3 (formin 3)
- frma (fra mauro)
- Galphaq (G protein alpha subunit q)
- Gli (Gliotactin)
- Golgin97 (Golgin 97)
- Invadolysin (invadolysin)
- Kank (kank)
- lola (longitudinals lacking)
- mam (mastermind)
- mamo (maternal gene required for meiosis)
- Mgat4a (alpha-1,3-mannosyl-glycoprotein 4-beta-N-acetylglucosaminyltransferase a)
- mgl (Megalin)
- moody (moody)
- Mpcp2 (Mitochondrial phosphate carrier protein 2)
- msi (musashi)
- Msr-110 (Msr-110)
- NaPi-III (Na[+]-dependent inorganic phosphate cotransporter type III)
- Nedd4 (Nedd4)
- nerfin-1 (nervous fingers 1)
- Nplp3 (Neuropeptide-like precursor 3)
- Nrx-IV (Neurexin IV)
- Nsf2 (N-ethylmaleimide-sensitive factor 2)
- par-6 (par-6)
- pasi2 (pasiflora 2)
- Patj (patj)
- Pdk (Pyruvate dehydrogenase kinase)
- pdm2 (POU domain protein 2)
- Pgant7 (Polypeptide N-Acetylgalactosaminyltransferase 7)
- Pgd (Phosphogluconate dehydrogenase)
- Pi3K68D (Phosphatidylinositol 3-kinase 68D)
- plum (plum)
- pns (pinstripe)
- pros (prospero)
- Rab30 (Rab30)
- Rab6 (Rab6)
- rdgA (retinal degeneration A)
- RhoGAP71E (Rho GTPase activating protein at 71E)
- scf (supercoiling factor)
- shep (alan shepard)
- Sik3 (Salt-inducible kinase 3)
- Su(H) (Suppressor of Hairless)
- Tsf2 (Transferrin 2)
- Tyler (tyler)
- Vps51 (Vacuolar protein sorting 51)
- Wee1 (Wee1 kinase)
- Wnt2 (Wnt oncogene analog 2)
- Zmynd10 (Zinc finger MYND-type containing 10)

microRNA family: miR-1-3p
